Gene set: GOBP_ERYTHROCYTE_MATURATION
Species: Homo sapiens
Database: MSigDB 2026.2.Hs, GO biological process
Description: erythrocyte maturation
Exact source: GO:0043249

Members (7):
- BAP1 (BRCA1 associated deubiquitinase 1)
- G6PD (glucose-6-phosphate dehydrogenase)
- HEATR3 (HEAT repeat containing 3)
- NEMP1 (nuclear envelope integral membrane protein 1)
- PLEK2 (pleckstrin 2)
- TRIM58 (tripartite motif containing 58)
- ZBTB7A (zinc finger and BTB domain containing 7A)
